early endosome to Golgi transport
Danio rerio, Gene Ontology annotations

The directed movement of substances from early endosomes to the Golgi.

Identifier: GO:0034498
Synonyms: PGE to Golgi transport; post-Golgi endosome to Golgi transport
Parent terms: is a retrograde transport, endosome to Golgi; is a Golgi vesicle transport
Aspect: biological process
Evidence codes: IBA biological aspect of ancestor

Genes annotated directly: involved in, IBA (4):
- snx8a (sorting nexin 8a)
- snx8b (sorting nexin 8b)
- trappc2l (trafficking protein particle complex subunit 2L)
- trappc2 (trafficking protein particle complex subunit 2)
